Pathway: Pantoprazole Action Pathway
Species: Homo sapiens
Database: PathWhiz, Enrichment Map gene sets
Identifier: PW000318

Genes (10):
- CHRM3 (cholinergic receptor muscarinic 3)
- ATP4A (ATPase H+/K+ transporting subunit alpha)
- CCKBR (cholecystokinin B receptor)
- ATP4B (ATPase H+/K+ transporting subunit beta)
- SSTR4 (somatostatin receptor 4)
- GAST (gastrin)
- SST (somatostatin)
- CLIC2 (CLIC family member 2)
- HRH2 (histamine receptor H2)
- CA1 (carbonic anhydrase 1)
